Organism: Homo sapiens
Source: GenCC gene-disease validity submissions

Genes (1):
- SLC16A1 (solute carrier family 16 member 1): limited (unknown, Labcorp Genetics (formerly Invitae)) PMID:17701893 PMID:28491926; supportive (autosomal dominant, Orphanet) PMID:17701893; strong (autosomal dominant, PanelApp Australia) PMID:25390740 PMID:32170320

Disease: exercise-induced hyperinsulinism
Identifier: MONDO:0012396
